Organism: Caenorhabditis elegans
Source: WormEnrichr library GO Biological Process GeneRIF
Set type: genes linked to the term through PubMed papers that mention both

Genes (31):
crp-1 vps-52 ccm-3 vps-29 pept-1 rab-6.2 bar-1 uso-1 mig-14 clic-1 rei-1 sec-23 pst-2 eat-17 unc-46 rme-8 rsd-3 cccp-1 unc-108 pst-1 maa-1 unc-16 ric-19 rab-10 mtm-9
lin-10 unc-50 chc-1 rab-11.1 srp-2 mtm-6

Gene list: Golgi to plasma membrane transport (GO:0006893)
